Relations of Homo sapiens CCL5 in curated interaction databases, through Pathway Commons

CCL5 interacts with ACKR1 (HPRD) [PMID 12081195]; ACKR2 (BioGRID/HPRD) [PMID 9405404]; ACKR4 (HPRD) [PMID 9469451]; AK4 (IntAct/BioGRID) [PMID 28514442, 33961781]; APC (IntAct/BioGRID) [PMID 25640309]; BAG4 (IntAct/BioGRID) [PMID 25640309]; BCAR3 (IntAct/BioGRID) [PMID 25640309]; C4A (IntAct/BioGRID) [PMID 28514442, 33961781]; CCL11 (IntAct/BioGRID) [PMID 28381538]; CCL13 (IntAct/BioGRID) [PMID 28381538]; CCL16 (IntAct/BioGRID) [PMID 28381538]; CCL17 (IntAct/BioGRID) [PMID 28381538]; CCL2 (IntAct/BioGRID) [PMID 28381538]; CCL20 (IntAct/BioGRID) [PMID 28381538]; CCL21 (IntAct/BioGRID) [PMID 28381538]; CCL24 (IntAct/BioGRID) [PMID 28381538]; CCL25 (IntAct/BioGRID) [PMID 28381538]; CCL26 (IntAct/BioGRID) [PMID 28381538]; CCL27 (IntAct/BioGRID) [PMID 28381538]; CCL28 (IntAct/BioGRID) [PMID 28381538]; CCL8 (IntAct) [PMID 28381538]; CCR1 (IntAct/DIP/BioGRID/HPRD) [PMID 7545673, 7622448, 8530354, 9115216, 9289016, 9336350 and 4 more]; CCR3 (DIP/BioGRID/HPRD) [PMID 7622448, 8642344, 9289016, 10733106, 11449371]; CCR4 (BioGRID/HPRD) [PMID 8573157, 12270118]; CCR5 (IntAct/DIP/BioGRID/HPRD) [PMID 9207005, 9289016, 9334377, 10477718, 10488147, 11116158 and 4 more].
CCL5 interacts with CDH1 (IntAct) [PMID 25640309]; CHEK2 (IntAct/BioGRID) [PMID 25640309]; CXCL10 (IntAct/BioGRID) [PMID 28381538]; CXCL11 (IntAct/BioGRID) [PMID 28381538]; CXCL12 (IntAct/BioGRID) [PMID 28381538]; CXCL14 (IntAct/BioGRID) [PMID 28381538]; CXCL17 (IntAct/BioGRID) [PMID 28381538]; CXCL2 (IntAct/BioGRID) [PMID 28381538]; CXCL6 (IntAct/BioGRID) [PMID 28381538]; CXCL8 (BioGRID) [PMID 11509627]; CXCL9 (IntAct/BioGRID) [PMID 28381538]; CXCR3 (DIP) [PMID 9660793]; CXCR5 (DIP) [PMID 9312096]; DPP4 (IntAct/HPRD) [PMID 9516414, 21314817]; EDC4 (BioGRID) [PMID 21988832]; FZR1 (BioGRID) [PMID 25640309]; GPD1L (IntAct/BioGRID) [PMID 28514442, 33961781]; GRB2 (HPRD) [PMID 9009162]; IGFBP7 (BIND/HPRD) [PMID 12847218]; KRAS (IntAct/BioGRID) [PMID 25640309]; NTMT1 (IntAct/BioGRID) [PMID 28514442, 33961781]; PALB2 (IntAct/BioGRID) [PMID 25640309]; PF4 (IntAct/BioGRID/HPRD) [PMID 15459010, 28381538]; PHB1 (IntAct/BioGRID) [PMID 25640309]; PIGR (HPRD) [PMID 11509627].
CCL5 interacts with PPBP (IntAct/BioGRID) [PMID 28381538]; PTPN1 (IntAct/BioGRID) [PMID 25640309]; RANGAP1 (BioGRID) [PMID 21988832]; RELA (IntAct/BioGRID) [PMID 21988832]; S100A13 (IntAct/BioGRID) [PMID 28514442]; SDC1 (BioGRID/HPRD) [PMID 14637022]; SDC4 (BioGRID/HPRD) [PMID 14637022]; SLC2A5 (IntAct/BioGRID) [PMID 21988832]; SPATA20 (IntAct/BioGRID) [PMID 28514442, 33961781]; SPRYD4 (IntAct/BioGRID) [PMID 28514442]; TGFB1 (IntAct/BioGRID) [PMID 25640309]; TNFAIP6 (IntAct) [PMID 24501198]; TRIP6 (BioGRID) [PMID 21988832]; UBAC1 (IntAct/BioGRID) [PMID 28514442, 33961781]; VCAN (BioGRID/HPRD) [PMID 11083865]; WT1 (IntAct/BioGRID) [PMID 25640309]; XCL1 (IntAct/BioGRID) [PMID 28381538]; XCL2 (IntAct/BioGRID) [PMID 28381538].